Disease: Myxoma of the Endocardium
Species: Homo sapiens
Database: DisGeNET, all sources
UMLS: C0262929
Class: Neoplastic Process

Score 0.1 to 0.3 (2):
- PRKAR1A (protein kinase cAMP-dependent type I regulatory subunit alpha)
- MYH8 (myosin heavy chain 8)

Score below 0.1, mostly text-mined (26):
- IL6 (interleukin 6)
- IGF1 (insulin like growth factor 1)
- MAPK3 (mitogen-activated protein kinase 3)
- VEGFA (vascular endothelial growth factor A)
- MTDH (metadherin)
- CALB2 (calbindin 2)
- CASP3 (caspase 3)
- CCR5 (C-C motif chemokine receptor 5)
- GH1 (growth hormone 1)
- GNAS (GNAS complex locus)
- KIT (KIT proto-oncogene, receptor tyrosine kinase)
- MEF2D (myocyte enhancer factor 2D)
- MMP2 (matrix metallopeptidase 2)
- MUC5AC (mucin 5AC, oligomeric mucus/gel-forming)
- PCNA (proliferating cell nuclear antigen)
- PLA2G2A (phospholipase A2 group IIA)
- PRKACA (protein kinase cAMP-activated catalytic subunit alpha)
- CCL3 (C-C motif chemokine ligand 3)
- THBD (thrombomodulin)
- TP53 (tumor protein p53)
- MIA (MIA SH3 domain containing)
- MICAL2 (microtubule associated monooxygenase, calponin and LIM domain containing 2)
- PHLPP2 (PH domain and leucine rich repeat protein phosphatase 2)
- MIB1 (MIB E3 ubiquitin protein ligase 1)
- MIR217 (microRNA 217)
- MIR320A (microRNA 320a)
